Organism: Homo sapiens
Source: Rat Genome Database disease ontology annotations
Evidence codes: IAGP association of genotype and phenotype

Genes annotated directly (1):
- CD4 (CD4 molecule): IAGP from OMIM; IAGP from ClinVar PMID:25741868

Disease: T-Cell OKT4 Deficiency
Identifier: DOID:9003796
Synonyms: OKT4D; OKT4 epitope deficiency; T4 epitope deficiency
Parent terms: is a primary immunodeficiency disease; is a leukocyte disease
